# PD218757

Organism: Homo sapiens
Source: Probes & Drugs

Targets (6):
- CA9 (carbonic anhydrase 9): biochemical pActivity 5.33
- CA2 (carbonic anhydrase 2): biochemical pActivity 5.31
- CA1 (carbonic anhydrase 1): biochemical pActivity 5.2
- CA14 (carbonic anhydrase 14): biochemical pActivity 5.19
- CA7 (carbonic anhydrase 7): biochemical pActivity 5.19
- CA12 (carbonic anhydrase 12): biochemical pActivity 5.12
